niclosamide
Homo sapiens, DSigDB

Evidence: text mining of abstracts

Genes named with it (1):
- STAT3 (signal transducer and activator of transcription 3): PMID 24900231, 24900231, 24732808, 22829072, 24362463, 24019973
